# HP_PROLONGED_NEONATAL_JAUNDICE

Organism: Homo sapiens
Source: MSigDB 2026.2.Hs, Human Phenotype Ontology

Prolonged neonatal jaundice. Neonatal jaundice refers to a yellowing of the skin and other tissues of a newborn infant as a result of increased concentrations of bilirubin in the blood. Neonatal jaundice affects over half of all newborns to some extent in the first week of life. Prolonged neonatal jaundice is said to be present if the jaundice persists for longer than 14 days in term infants and 21 days in preterm infants. [https://orcid.org/0000-0002-0736-9199]

Members (90):
- ADAMTS13 (ADAM metallopeptidase with thrombospondin type 1 motif 13)
- ADAR (adenosine deaminase RNA specific)
- AKR1D1 (aldo-keto reductase family 1 member D1)
- AMACR (alpha-methylacyl-CoA racemase)
- ANKRD11 (ankyrin repeat domain 11)
- APC2 (APC regulator of Wnt signaling pathway 2)
- ARL13B (ARF like GTPase 13B)
- ATP6AP1 (ATPase H+ transporting accessory protein 1)
- ATP7A (ATPase copper transporting alpha)
- CASK (calcium/calmodulin dependent serine protein kinase)
- CDAN1 (codanin 1)
- CPOX (coproporphyrinogen oxidase)
- CTCF (CCCTC-binding factor)
- CYP27A1 (cytochrome P450 family 27 subfamily A member 1)
- DUOX2 (dual oxidase 2)
- DUOXA2 (dual oxidase maturation factor 2)
- EPB41 (erythrocyte membrane protein band 4.1)
- FLNA (filamin A)
- FOXE1 (forkhead box E1)
- G6PD (glucose-6-phosphate dehydrogenase)
- GALK1 (galactokinase 1)
- GALM (galactose mutarotase)
- GH1 (growth hormone 1)
- GLI2 (GLI family zinc finger 2)
- GYPC (glycophorin C (Gerbich blood group))
- HESX1 (HESX homeobox 1)
- HYOU1 (hypoxia up-regulated 1)
- IFIH1 (interferon induced with helicase C domain 1)
- IFT56 (intraflagellar transport 56)
- IYD (iodotyrosine deiodinase)
- JAG1 (jagged canonical Notch ligand 1)
- KLF1 (KLF transcription factor 1)
- KMT2D (lysine methyltransferase 2D)
- KMT2E (lysine methyltransferase 2E (inactive))
- LHX3 (LIM homeobox 3)
- LHX4 (LIM homeobox 4)
- LSM11 (LSM11, U7 small nuclear RNA associated)
- MED12 (mediator complex subunit 12)
- MPV17 (mitochondrial inner membrane protein MPV17)
- NKX2-1 (NK2 homeobox 1)
- NKX2-5 (NK2 homeobox 5)
- NOTCH3 (notch receptor 3)
- NPC1 (NPC intracellular cholesterol transporter 1)
- NPC2 (NPC intracellular cholesterol transporter 2)
- NSD1 (nuclear receptor binding SET domain protein 1)
- OTX2 (orthodenticle homeobox 2)
- PARS2 (prolyl-tRNA synthetase 2, mitochondrial)
- PAX8 (paired box 8)
- PEPD (peptidase D)
- PEX1 (peroxisomal biogenesis factor 1)
- PEX10 (peroxisomal biogenesis factor 10)
- PKLR (pyruvate kinase L/R)
- POU1F1 (POU class 1 homeobox 1)
- PPP2R5C (protein phosphatase 2 regulatory subunit B'gamma)
- PROP1 (PROP paired-like homeobox 1)
- PRPS1 (phosphoribosyl pyrophosphate synthetase 1)
- RCC1 (regulator of chromosome condensation 1)
- RHAG (Rh associated glycoprotein)
- RNASEH2A (ribonuclease H2 subunit A)
- RNASEH2B (ribonuclease H2 subunit B)
- RNASEH2C (ribonuclease H2 subunit C)
- RNU4ATAC (RNA, U4atac small nuclear)
- RNU7-1 (RNA, U7 small nuclear 1)
- SAMHD1 (SAM and HD domain containing deoxynucleoside triphosphate triphosphohydrolase 1)
- SERPINA1 (serpin family A member 1)
- SLC10A1 (solute carrier family 10 member 1)
- SLC16A2 (solute carrier family 16 member 2)
- SLC26A4 (solute carrier family 26 member 4)
- SLC37A4 (solute carrier family 37 member 4)
- SLC44A1 (solute carrier family 44 member 1)
- SLC51B (SLC51 subunit beta)
- SLC5A5 (solute carrier family 5 member 5)
- SMPD1 (sphingomyelin phosphodiesterase 1)
- SPOP (speckle type BTB/POZ protein)
- SPTA1 (spectrin alpha, erythrocytic 1)
- SPTB (spectrin beta, erythrocytic)
- TBX19 (T-box transcription factor 19)
- TG (thyroglobulin)
- TMEM63B (transmembrane protein 63B)
- TPI1 (triosephosphate isomerase 1)
- TPO (thyroid peroxidase)
- TREX1 (three prime repair exonuclease 1)
- TRHR (thyrotropin releasing hormone receptor)
- TSHB (thyroid stimulating hormone subunit beta)
- TSHR (thyroid stimulating hormone receptor)
- UGT1A1 (UDP glucuronosyltransferase family 1 member A1)
- UNC45A (unc-45 myosin chaperone A)
- VMA22 (vacuolar ATPase assembly factor VMA22)
- WDR83OS (WD repeat domain 83 opposite strand)
- YARS1 (tyrosyl-tRNA synthetase 1)

Exact source: HP:0006579
